Disease: fibular hypoplasia and complex brachydactyly
Species: Xenopus tropicalis
Database: Alliance of Genome Resources disease annotations
Description: An acromesomelic dysplasia that is characterized by severe reduction or absence of the fibula and complex brachydactyly.
Identifier: DOID:0050790
Synonyms: acromesomelic dysplasia 2B; AMD2B; Du Pan syndrome
Parent terms: is a brachydactyly; is a autosomal recessive disease; is a acromesomelic dysplasia
Evidence codes: IEA electronic annotation

Associated genes (1):
- gdf5 (growth differentiation factor 5): implicated via orthology, IEA based on GDF5 (Hsa), Gdf5 (Mmu)
